# cell adhesive protein binding involved in AV node cell-bundle of His cell communication (GO:0086082)

Organism: Mus musculus
Source: miEAA, GO Annotations indirect mature

microRNAs (8):
mmu-miR-136-5p, mmu-miR-694, mmu-miR-541-5p, mmu-miR-149-5p, mmu-miR-338-5p, mmu-miR-466l-3p, mmu-miR-362-5p, mmu-miR-340-5p
